Organism: Xenopus tropicalis
Source: Alliance of Genome Resources disease annotations
Evidence codes: IEA electronic annotation

Associated genes (1):
- tp63 (tumor protein p63): implicated via orthology, IEA based on TP63 (Hsa)

Disease: orofacial cleft 8
An orofacial cleft that has material basis in heterozygous mutation in the TP63 gene on chromosome 3q28.
Identifier: DOID:0080401
Parent terms: is a orofacial cleft
